Gene list: Schwann cell differentiation
Species: Danio rerio
Database: FishEnrichr library Phenotype GeneRIF Predicted zscore
Set type: genes predicted for the term from their co-expression with genes already linked to it

Genes (80):
- esco2 (establishment of sister chromatid cohesion N-acetyltransferase 2)
- ajuba (ajuba LIM protein)
- rad21a (RAD21 cohesin complex component a)
- ddx39ab (DExD-box helicase 39Ab)
- gatd3l (glutamine amidotransferase class 1 domain containing 3, like)
- hdac1 (histone deacetylase 1)
- yap1 (Yes1 associated transcriptional regulator)
- opn1lw1 (opsin 1 (cone pigments), long-wave-sensitive, 1)
- ccndx (cyclin Dx)
- prim1 (DNA primase subunit 1)
- nr2e1 (nuclear receptor subfamily 2, group E, member 1)
- fgfr1a (fibroblast growth factor receptor 1a)
- rac1a (Rac family small GTPase 1a)
- cnot8 (CCR4-NOT transcription complex, subunit 8)
- dld (deltaD)
- ndrg1b (N-myc downstream regulated 1b)
- snai1a (snail family zinc finger 1a)
- smarca4a (SWI/SNF related BAF chromatin remodeling complex subunit ATPase 4a)
- hcfc1a (host cell factor C1a)
- cdh1 (cadherin 1, type 1, E-cadherin (epithelial))
- uhrf1 (ubiquitin-like with PHD and ring finger domains 1)
- etv4 (ETS variant transcription factor 4)
- snu13b (SNU13 homolog, small nuclear ribonucleoprotein b (U4/U6.U5))
- cdkn1ca (cyclin dependent kinase inhibitor 1Ca)
- rho (rhodopsin)
- ewsr1a (EWS RNA binding protein 1a)
- selenoh (selenoprotein H)
- ryk (receptor like tyrosine kinase)
- ruvbl2 (RuvB-like AAA ATPase 2)
- lfng (LFNG O-fucosylpeptide 3-beta-N-acetylglucosaminyltransferase)
- smo (smoothened, frizzled class receptor)
- elavl1a (ELAV like RNA binding protein 1a)
- ctcf (CCCTC-binding factor (zinc finger protein))
- cdc6 (cell division cycle 6 homolog (S. cerevisiae))
- ncaph (non-SMC condensin I complex, subunit H)
- sox11b (SRY-box transcription factor 11b)
- isl2a (ISL LIM homeobox 2a)
- gspt1l (G1 to S phase transition 1, like)
- ssrp1a (structure specific recognition protein 1a)
- igf2bp1 (insulin like growth factor 2 mRNA binding protein 1)
- rbmx (RNA binding motif protein X-linked)
- vsx2 (visual system homeobox 2)
- asb11 (ankyrin repeat and SOCS box containing 11)
- dvl2 (dishevelled segment polarity protein 2)
- sox9b (SRY-box transcription factor 9b)
- tbx16 (T-box transcription factor 16)
- ttk (ttk protein kinase)
- ccnd1 (cyclin D1)
- neurog1 (neurogenin 1)
- ezh2 (enhancer of zeste 2 polycomb repressive complex 2 subunit)
- gpc4 (glypican 4)
- six3b (SIX homeobox 3b)
- her12 (hairy-related 12)
- nipblb (NIPBL cohesin loading factor b)
- smarcc1a (SWI/SNF related BAF chromatin remodeling complex subunit C1a)
- id1 (inhibitor of DNA binding 1, HLH protein)
- znf503 (zinc finger protein 503)
- apela (apelin receptor early endogenous ligand)
- ybx1 (Y box binding protein 1)
- vangl2 (VANGL planar cell polarity protein 2)
- sox2 (SRY-box transcription factor 2)
- smad5 (SMAD family member 5)
- bmp2b (bone morphogenetic protein 2b)
- cdc25b (cell division cycle 25B)
- fbl (fibrillarin rRNA 2'-O-methyltransferase)
- ctbp1 (C-terminal binding protein 1)
- nucleolin (nucleolin multifunctional protein)
- sox3 (SRY-box transcription factor 3)
- hs3st3l (heparan sulfate (glucosamine) 3-O-sulfotransferase 3-like)
- sae1 (SUMO1 activating enzyme subunit 1)
- hes6 (hes family bHLH transcription factor 6)
- dkc1 (dyskerin pseudouridine synthase 1)
- pou5f3 (POU domain, class 5, transcription factor 3)
- elovl4b (ELOVL fatty acid elongase 4b)
- sall4 (spalt-like transcription factor 4)
- dla (deltaA)
- pnn (pinin, desmosome associated protein)
- fzd7b (frizzled class receptor 7b)
- dbx1b (developing brain homeobox 1b)
- ror2 (receptor tyrosine kinase-like orphan receptor 2)
